Organism: Homo sapiens
Source: Harmonizome dataset GO Molecular Function Annotations 2023
Set type: molecular function
Association: gene-molecular function associations from curated gene annotations
Measurement: association by literature curation

Genes (80):
ACHE ADRB2 AGER APBA1 APBA2 APBA3 APBB1 APBB2 APBB3 APOA1 APOE ATP1A3 BACE1 BCHE C1QA CACNA1A CACNA1B CALCR CD36 CD74 CHRNA7 CLSTN1 CLU COL25A1 CRYAB
CST3 EPHA4 EPHB2 FCGR2B FPR2 FZD4 FZD5 FZD6 GRIA1 GRIA2 GRIA3 GRIA4 GRIN1 GRIN2A GRIN2B GSAP HSPG2 IAPP INSR ITGA2 ITGAM ITGB2 ITM2A ITM2B ITM2C
KIR3DL1 LDLR LDLRAP1 LILRB1 LILRB2 LILRB3 LRP1 LRPAP1 MAPK8IP2 MARCO MSR1 NGFR NLGN1 PFDN1 PFDN2 PFDN4 PFDN5 PFDN6 PGRMC1 PICALM PRNP RAMP3 SORL1 TGFB2 TLR2
TLR4 TLR6 TM2D1 TREM2 VBP1

Gene set: amyloid-beta binding
Interacting selectively and non-covalently with beta-amyloid peptide/protein and/or its precursor. (Gene Ontology, GO_0001540)
Link: http://amigo.geneontology.org/amigo/term/GO:0001540
